Elevated circulating uroporphyrin concentration
Homo sapiens, Human Phenotype Ontology gene annotations

Concentration of uroporphyrin in the blood circulation above the upper limit of normal.

Identifier: HP:0034905
Parent terms: is a Elevated circulating porphyrin concentration

Genes with this phenotype in their diseases (1):
- UROS (uroporphyrinogen III synthase): congenital erythropoietic porphyria (OMIM:263700)
